FAM136A
Homo sapiens, Enrichr library BioPlex 2017

Set type: proteins that physically interact with the named protein or belong to its complex
Resource: http://bioplex.hms.harvard.edu/

Genes (37):
CDYL, LARP4B, PAQR4, COLGALT2, ANGEL2, PCDHA3, GFER, HCCS, DNAJB9, NUP35, NUP98, PIK3C2A, RNF138, SLC25A53, ASPSCR1, RGPD8, TIMP3, HNRNPUL2, RGPD5, STN1, DUSP14, ECSIT, RPS6KA1, N4BP2, GSE1,
RBFOX3, RNASEH2A, COX10, PLS1, RBFOX2, RBMS1, PIGT, ZNF703, CYBRD1, NKX3-1, YTHDF1, ATP23
